Nsmf
Mus musculus, miEAA, miRTarBase mature

microRNAs (3):
- mmu-miR-124-3p
- mmu-miR-425-5p
- mmu-miR-541-5p
